Organism: Homo sapiens
Source: Enrichr library Rare Diseases GeneRIF ARCHS4 Predictions
Set type: genes associated with a disease
Resource: https://www.ncbi.nlm.nih.gov/gene/about-generif

Genes (200):
ABCA7, ABTB1, AC018755.18, ADAM8, ADGRE2, ADGRE3, ADGRE5, ADGRG3, AKNA, ALOX5, AOAH, AP5B1, APBB1IP, APOBEC3A, APOBR, AQP9, ARAP1, ARHGAP25, ARHGAP27, ARHGAP30, ARHGAP4, ARHGAP45, ARHGAP9, ARHGEF1, ARRB2,
ATG16L2, BCL6, C11orf21, C5AR1, CCDC88B, CCR3, CD300LB, CD53, CDC42SE1, CEACAM3, CFP, CHST15, CLEC4E, CLEC7A, CORO1A, CORO7, COTL1, CPPED1, CSF2RB, CSK, CTSS, CXCR1, CYBA, CYTH1, CYTH4,
DENND3, DOCK2, DOCK8, DOK3, DPEP2, EFHD2, ELF4, EVI2B, FAM157A, FCGR3B, FERMT3, FFAR2, FGD3, FGR, FMNL1, FPR1, FPR2, FRAT1, GLIPR2, GLT1D1, GMIP, GNAI2, GPSM3, GRK2, GRK6,
HCG27, HCK, HCLS1, HK3, HLA-A, HLA-B, HLA-C, HLA-E, HRH2, ICAM3, IFITM2, IKZF1, IL17RA, IL6R, IRF1, ITGAX, JAML, LAPTM5, LCP1, LCP2, LILRA1, LILRA2, LILRA6, LILRB2, LILRB3,
LITAF, LRCH4, LRRC25, LSP1, LYN, MMP25, MNDA, MOB3A, MSRB1, MXD1, MYO1F, MYO1G, NADK, NBEAL2, NCF1, NCF1B, NCF1C, NCF2, NCF4, NCKAP1L, NFAM1, NLRC5, NLRP12, NOD2, OSCAR,
P2RY13, PARVG, PIK3CD, PIK3R5, PILRA, PLCB2, PLEKHO2, PPM1M, PPP1R18, PRKCD, PROK2, PSD4, PSTPIP1, PTAFR, PTPN6, R3HDM4, RAC2, RARA, RASGRP2, RASGRP4, RASSF5, RELT, RGS14, RHOG, RIN3,
RIPOR2, RNF149, RNF166, RPS6KA1, SAP25, SECTM1, SELL, SELPLG, SH3BP1, SHKBP1, SIGLEC14, SIGLEC5, SIGLEC9, SIPA1, SIRPB1, SIRPB2, SLC11A1, SLC12A9, SMAP2, SPI1, SSH2, STAT6, STK40, STX11, STXBP2,
TAGAP, TBXAS1, TGFB1, THEMIS2, TLR2, TLR6, TLR8, TLR9, TMEM71, TNFRSF10C, TNFRSF1B, TRAPPC14, TREM1, TREML2, TYK2, UNC13D, VASP, VAV1, VNN2, VSIR, WAS, WIPF1, XPO6, YPEL3, ZDHHC18

Set: Severe congenital neutropenia autosomal recessive 3
